Organism: Homo sapiens
Source: ChEA3, ENCODE ChIP-seq library
Content: genes bound by the factor in one ENCODE ChIP-seq experiment

Putative targets (655):
A1BG, A1BG-AS1, ABCA1, ABCC6, ABCC6P1, ABCC6P2, ABCD1, ACADM, ACADVL, ACOX1, ACOX2, ACSL3, ACSM2A, ACSM2B, ADAM17, ADGRA1, ADGRG3, AGMAT, AGT, AHSA2P, AIFM2, ALKBH7, ALMS1P1, AMBP, ANKRD20A1,
ANKRD20A2P, ANKRD20A3P, ANKRD20A4P, ANKRD28, ANKRD36, ANKRD36B, AP2A1, AP3S2, APOA1, APOA2, APOA5, APOB, APOC1, APOC1P1, AQP7P1, AQP7P3, ARFRP1, ARHGEF16, ARHGEF28, ARID3A, ARL17A, ARNT, ARPC1B, ARSB, ARSF,
ATP1B1, BCAP31, BCCIP, BCL3, BCRP3, BDH1, BHLHA15, BHLHE40, BOLA2, BOLA2B, BOLA3, BOLA3-DT, BRSK2, C3, CA5A, CABLES2, CAPN11, CASTOR2, CASTOR3P, CCDC144A, CCDC144BP, CCDC144CP, CCL15, CCL16, CCNL2,
CDK11A, CDK11B, CDKN2AIP, CEBPA, CHRFAM7A, CHRNA4, CIBAR1, CIBAR1-DT, CISH, CLCN2, CLEC18A, CLEC18B, CLEC18C, CLUL1, COL18A1-AS1, COMMD4, COQ10A, COQ5, CS, CSK, CSNK2A3, CST5, CTDSP2, CTNS, CTSA,
CYBA, CYP1A1, CYP26A1, CYP2D6, CYP2D7, CYP3A5, DANCR, DBI, DCAF11, DDX11L10, DDX11L2, DENND4B, DHCR7, DHRS2, DHRS4L2, DLG4, DNAJB3P, DNM1P41, DONSON, DOT1L, DPP9, DSP, DUX4L4, EAPP, EEF2KMT,
EFL1, EFNA1, EIF1B, EIF1B-AS1, EIF3C, EIF3CL, EIPR1, ELOA3BP, ELOA3P, ELOVL2, ENOSF1, ENTPD8, EP400P1, EPM2A, EPS8L2, ERBB3, ERRFI1, ESRP2, ESRRA, ETFA, ETFB, ETFDH, F2, FABP1, FAM138A,
FAM138B, FAM138C, FAM138D, FAM138E, FAM138F, FAM156B, FAM182B, FAM225A, FAM225B, FAM27B, FAM27C, FAM66A, FAM66D, FAM66E, FAM86B1, FAM86B2, FAM86C1P, FAM86C2P, FAM86DP, FAM86EP, FAM86FP, FAM86HP, FAM90A1, FAM99A, FASN,
FASTKD1, FGF7P3, FLYWCH2, FOXA2, FRG1BP, FSTL3, FUT5, GALT, GBE1, GGT3P, GGT5, GGTLC2, GLIDR, GLTPD2, GNG5, GOLGA6A, GOLGA6B, GOLGA6C, GOLGA6D, GPATCH8, GPC6, GPCPD1, GPT, GSDMD, GTF2H2,
GTF2H2B, GTF2H2C, GTF2H2C_2, GTF2IP1, GTF2IRD2, GTF2IRD2B, GUSBP1, GUSBP2, GUSBP3, H1-4, H2AC18, H2AC19, H2BC18, H2BC20P, H2BC5, H2BP1, H3C13, H3C14, H3C15, H4C11, H4C12, H4C14, H4C15, HAAO, HCG25,
HERC2, HERC2P2, HERC2P3, HERC5, HES4, HGFAC, HIC2, HINT2, HNRNPUL1, HPN, HSD17B4, HSDL2, HSPD1, HSPE1, HSPE1-MOB4, IER3, IFRD1, IL13RA1, IL1R1, IL27, INSR, IQSEC3, ISCA1, ISM2, IST1,
ITIH1, JUN, KAT6A, KAT6B, KIAA0232, KIAA2013, KIF21B, KLF10, KLF11, KLHL5, KLRC2, KLRC3, KRTAP10-4, KRTAP10-6, LAMB2, LAMP1, LBX2, LCAT, LCK, LCOR, LDLR, LDLRAD1, LGR5, LIME1, LIN54,
LINC00115, LINC00240, LINC00273, LINC00313, LINC00525, LINC01138, LONRF3, LPCAT3, LRRC37A3, LRRFIP2, MACROH2A1, MAGED4, MAGED4B, MAMSTR, MAOB, MAPKAPK3, MBL2, MIR30C1, MIR3179-1, MIR3179-2, MIR3179-3, MIR3180-1, MIR3180-2, MIR3180-3, MIR3180-4,
MIR3180-5, MIR3193, MIR3648-1, MIR3675, MIR4449, MIR4485, MIR4516, MIR4734, MIR4756, MIR549A, MIR663A, MIR663B, MIR7-3, MIR7-3HG, MIXL1, MLLT6, MLXIPL, MLYCD, MMP11, MNX1, MNX1-AS1, MPV17L, MRPL23-AS1, MRPL46, MRPS11,
MST1, MST1L, MST1P2, MTRNR2L1, MTRNR2L10, MTRNR2L2, MTRNR2L6, MTRNR2L8, MTUS1, MYADM, MYLIP, NAIP, NAT8, NAT8B, NBPF10, NBPF11, NBPF15, NBPF7P, NBPF9, NDRG2, NDUFS7, NEAT1, NEURL2, NFE2L2, NFKBIA,
NFYA, NHLRC1, NIPSNAP2, NKD1, NOMO1, NOMO2, NOMO3, NOTCH2, NOTCH2NLA, NPIPB3, NQO2, NR0B2, NR1D1, NR1I3, NR2F6, NSF, NSUN5P1, NSUN5P2, NUDT15, OLMALINC, OR2T1, OR4F16, OR4F21, OR4F29, OR4F3,
ORAI1, ORM1, ORM2, ORMDL3, OSGIN1, OTOAP1, OTUD7B, P2RY11, PACSIN3, PARG, PARL, PART1, PCCA, PCK1, PCK2, PDE4D, PDE6G, PDPR, PDXDC1, PDXDC2P, PFKFB1, PHETA1, PHF8, PHKA1, PHKA2,
PHYH, PI4KAP2, PILRB, PIM1, PKD1, PKD1P1, PLA2G10, PLCXD1, PLEKHA7, PLEKHM1P1, PLGLA, PLIN1, PLOD2, PMS2P1, PMS2P2, PMS2P5, POLR2H, POLR2J, POLR2J2, POLR2J3, POLR2J4, POM121, POM121C, PPIAL4A, PPIAL4C,
PPIAL4D, PPIAL4E, PPIAL4F, PPIAL4G, PPP1R13B, PPP1R15B, PRDX2, PRKCD, PRSS27, PSG2, PSG8, PSG9, RAB42, RABL2A, RABL2B, RAD17, RARB, RASA4, RB1CC1, RBAK, RBMS1, RBP4, REEP6, RETREG3, REXO1L1P,
REXO1L2P, REXO4, RGPD2, RGPD5, RGPD6, RGPD8, RHEB, RIMBP3, RIMBP3B, RIMBP3C, RIPK4, RMND5A, RNASE7, RNF103-CHMP3, RNF111, RNF123, RNF128, RNF145, RNF207, ROCK1P1, ROCK2, RPL23AP53, RPL23AP7, RRN3, RRN3P1,
RRN3P2, RRN3P3, RRP7A, RSAD1, RUMY1, RUMY2, RUMY4, SARM1, SAXO2, SCAP, SDHAP1, SDHAP2, SEC14L4, SEPTIN7P9, SERGEF, SERPINB1, SERPINB9, SERPINB9P1, SERPINC1, SGK2, SH3BGRL2, SHCBP1, SHPK, SKIL, SLC11A2,
SLC17A4, SLC20A1, SLC25A1, SLC25A10, SLC25A20, SLC25A35, SLC25A47, SLC25A6, SLC2A4RG, SLC30A1, SLC35D2, SLC35E2A, SLC35E2B, SLC43A2, SLC45A4, SLC5A5, SLC7A10, SLC7A5, SLC7A5P1, SLC7A5P2, SLX1A, SLX1A-SULT1A3, SLX1B, SLX1B-SULT1A4, SMARCD2,
SMG1, SMPDL3A, SNAR-A1, SNAR-A12, SNAR-A13, SNAR-A2, SNAR-B1, SNAR-B2, SNAR-C1, SNAR-C2, SNAR-C3, SNAR-C4, SNAR-C5, SNAR-D, SNORA26, SNORD1C, SOCS2, SP5, SPAG8, SPIN1, SRCAP, SREBF1, SRGAP2B, SRP14, STAG3L1,
STAG3L2, STAG3L3, STAT5B, STK11, STT3B, SULT1A1, SULT1A3, SULT1A4, SUN2, SYNJ2, TACO1, TAF9, TAGLN2, TARS1, TBC1D3B, TBC1D3C, TBC1D3G, TBC1D3H, TBCEL, TBX6, TCAF1, TCIRG1, TECPR1, TEKT4P2, TEN1,
TEN1-CDK3, TIGD2, TIMM23, TIMMDC1, TINAGL1, TLE6, TMBIM6, TMCO6, TMEM135, TMEM191B, TMEM191C, TMEM212, TMEM41B, TMEM51, TMEM53, TMEM59L, TNPO3, TOMM40L, TP53I3, TP53INP2, TPI1P2, TPRA1, TRAPPC12, TRIM25, TRNP1,
TUBG1, TUBG2, TVP23B, TXNDC11, TXNDC5, UBE2Q2P1, UBE2Q2P2, UCKL1, UGT2A3, ULK4P1, ULK4P2, ULK4P3, UPF3A, UPK3B, UROS, USP31, USP32, USP42, VASN, VMO1, VOPP1, VTN, WASH2P, WASH3P, WASH5P,
WASH7P, WASHC1, WASHC2A, WASHC2C, WASHC2EP, WDFY2, WDR45, WDR55, WDR74, WHAMMP2, WHAMMP3, YAP1, ZBTB21, ZBTB7B, ZDHHC4, ZGPAT, ZKSCAN2, ZNF101, ZNF341, ZNF443, ZNF554, ZNF596, ZNF717, ZNF767P, ZNF799,
ZNG1A, ZNG1B, ZNG1C, ZNG1E, ZNG1F

Experiment (factor, cell type, genome): RXRA HEPG2 HG19
